GO term: mitochondrial outer membrane
Organism: Saccharomyces cerevisiae S288C
Source: Gene Ontology annotations
Aspect: cellular component
Evidence codes: EXP inferred from experiment; HDA high-throughput direct assay; IBA biological aspect of ancestor; IDA direct assay; IEA electronic annotation; IMP mutant phenotype; ISS sequence or structural similarity; NAS non-traceable author statement; TAS traceable author statement
The outer, i.e. cytoplasm-facing, lipid bilayer of the mitochondrial envelope.
Identifier: GO:0005741
Synonyms: mitochondrion outer membrane; outer mitochondrial membrane; outer mitochondrion membrane
Parent terms: is a mitochondrial membrane; is a organelle outer membrane
Child terms with annotated genes: extrinsic component of mitochondrial outer membrane (1); cytoplasmic side of mitochondrial outer membrane (10); outer mitochondrial membrane protein complex (21)

Genes annotated directly (101):
- ACL4 (Acl4p): is active in, IBA
- ALO1 (D-arabinono-1,4-lactone oxidase): located in, HDA PMID:16407407; IDA PMID:16689936
- ATG32 (mitophagy protein ATG32): located in, IDA PMID:19619494; IDA PMID:19619495; IEA
- AYR1 (acylglycerone-phosphate reductase): is active in, IDA PMID:28916712 | located in, HDA PMID:16407407; IEA
- BNA4 (kynurenine 3-monooxygenase): is active in, IBA | located in, HDA PMID:16407407; IEA
- CBR1 (cytochrome-b5 reductase): located in, HDA PMID:16407407; IEA
- CHO1 (CDP-diacylglycerol-serine O-phosphatidyltransferase): located in, IDA PMID:3005242; IEA
- CNM1 (Cnm1p): is active in, IDA PMID:34694322
- COI1 (Coi1p): located in, HDA PMID:16407407; EXP PMID:16823961; IEA
- CPT1 (diacylglycerol cholinephosphotransferase): located in, IDA PMID:3005242; IEA
- DNM1 (dynamin-related GTPase DNM1): located in, IDA PMID:11038182; IEA
- DOA1 (Doa1p): located in, EXP PMID:27044889; IEA
- DPI8 (Dpi8p): located in, EXP PMID:16823961; IEA
- DPM1 (dolichyl-phosphate beta-D-mannosyltransferase): located in, HDA PMID:16407407
- EHT1 (medium-chain fatty acid ethyl ester synthase/esterase): located in, HDA PMID:16407407
- ERG27 (3-keto-steroid reductase): located in, HDA PMID:16407407
- ERG6 (sterol 24-C-methyltransferase): located in, HDA PMID:16407407
- ERG9 (bifunctional farnesyl-diphosphate farnesyltransferase/squalene synthase): located in, HDA PMID:16407407
- FAA1 (long-chain fatty acid-CoA ligase FAA1): located in, HDA PMID:16407407
- FIS1 (Fis1p): is active in, IBA | located in, IDA PMID:11038183; IDA PMID:15809300; HDA PMID:16407407; IEA
- FMP52 (Fmp52p): located in, HDA PMID:16407407; IEA
- FUN14 (Fun14p): is active in, IBA | located in, HDA PMID:16407407; IDA PMID:27226123
- FZO1 (mitofusin): is active in, IBA | located in, IDA PMID:11266460; HDA PMID:16407407; EXP PMID:27044889; EXP PMID:27253069; 3 more
- GEM1 (ERMES complex Ca(2+)-binding regulatory GTPase GEM1): is active in, IBA | located in, IDA PMID:15479738; HDA PMID:16407407; EXP PMID:16823961; IEA
- GPM1 (phosphoglycerate mutase GPM1): located in, EXP PMID:16823961; EXP PMID:16962558; IEA
- GSF2 (Gsf2p): located in, HDA PMID:16407407
- GTT1 (bifunctional glutathione transferase/peroxidase): located in, HDA PMID:16407407
- GUT2 (glycerol-3-phosphate dehydrogenase): located in, IDA PMID:16689936
- HFD1 (hexadecenal dehydrogenase): located in, EXP PMID:14576278; HDA PMID:16407407; IDA PMID:16689936; IEA
- IML2 (Iml2p): located in, HDA PMID:16407407
- ISC1 (inositol phosphosphingolipid phospholipase): located in, EXP PMID:14699160; IDA PMID:17880915; IEA
- LSP1 (lipid-binding protein LSP1): located in, HDA PMID:16407407
- MCO6 (Mco6p): located in, EXP PMID:26928762; HDA PMID:28658629; IEA
- MCP1 (Mcp1p): is active in, IBA | located in, EXP PMID:14562095; HDA PMID:16407407; IDA PMID:23781023; IEA
- MCR1 (cytochrome-b5 reductase): located in, HDA PMID:16407407; IDA PMID:16689936; IDA PMID:8001120; IEA
- MCY1 (putative cysteine synthase): located in, HDA PMID:16407407; IEA
- MDM10 (Mdm10p): located in, HDA PMID:16407407; IDA PMID:8089171; IEA
- MDM12 (ERMES complex subunit MDM12): located in, IDA PMID:9024686; IEA
- MDM34 (ERMES complex subunit MDM34): located in, IDA PMID:14981098; HDA PMID:16407407; EXP PMID:19556461; IEA
- MDV1 (Mdv1p): located in, IDA PMID:11038180; IDA PMID:11038182; HDA PMID:16407407; EXP PMID:16823961; 1 more
- MFI2 (Mfi2p): is active in, IDA PMID:41530540
- MGM1 (dynamin-related GTPase MGM1): located in, IDA PMID:27849155
- MIM1 (Mim1p): is active in, IDA PMID:28916712 | located in, IDA PMID:15326197; IDA PMID:15608614; IEA
- MIM2 (Mim2p): located in, IDA PMID:22467864; IEA
- MMM1 (ERMES complex subunit MMM1): located in, IDA PMID:11266455; HDA PMID:16407407
- MMR1 (Mmr1p): located in, IDA PMID:15201867; HDA PMID:16407407; IEA
- MSP1 (protein-degrading AAA family ATPase MSP1): is active in, IBA | located in, HDA PMID:16407407; IDA PMID:24821790; IDA PMID:24843043; EXP PMID:28906250; 3 more
- NCA2 (Nca2p): is active in, IBA | located in, HDA PMID:16407407
- NCP1 (NADPH--hemoprotein reductase): located in, EXP PMID:14576278; HDA PMID:16407407; IEA
- OM14 (Om14p): is active in, IBA | located in, IDA PMID:16689936; IEA
- OM45 (Om45p): located in, IDA PMID:11179417; HDA PMID:16407407; IDA PMID:16689936; IEA
- PDH1 (putative 2-methylcitrate dehydratase): located in, HDA PMID:16407407
- PIL1 (lipid-binding protein PIL1): located in, HDA PMID:16407407; IDA PMID:36162502
- PIS1 (CDP-diacylglycerol--inositol 3-phosphatidyltransferase): located in, EXP PMID:16823961; IDA PMID:3005242; EXP PMID:6274497; IEA
- POR1 (porin POR1): is active in, IDA PMID:16689936; IMP PMID:38065946; IDA PMID:7499333; IBA | located in, HDA PMID:16407407; IDA PMID:16689936; IDA PMID:7499333; TAS; 1 more
- POR2 (putative porin POR2): is active in, IBA | located in, HDA PMID:16407407; IDA PMID:9315631; IEA; ISS
- PPG1 (putative serine/threonine-protein kinase PPG1): is active in, IDA PMID:33317697
- PTH2 (aminoacyl-tRNA hydrolase): is active in, IDA PMID:41118763 | located in, HDA PMID:16407407; IEA
- RDL1 (thiosulfate sulfurtransferase RDL1): located in, HDA PMID:16407407
- RHO1 (Rho family GTPase RHO1): located in, HDA PMID:16407407
- SAC1 (phosphatidylinositol-3-phosphatase SAC1): located in, HDA PMID:16407407
- SAM35 (SAM complex subunit SAM35): located in, IDA PMID:15067005; IDA PMID:15205677; HDA PMID:16407407; TAS; 1 more
- SAM37 (SAM complex subunit SAM37): located in, HDA PMID:16407407; EXP PMID:16823961; TAS; IEA
- SAM50 (SAM complex subunit SAM50): located in, EXP PMID:14570913; IDA PMID:14699090; HDA PMID:16407407; TAS; 1 more
- SCM4 (Scm4p): located in, HDA PMID:16407407
- SEC4 (Rab family GTPase SEC4): located in, HDA PMID:16407407
- SEN15 (Sen15p): located in, NAS PMID:9200603; IEA
- SEN2 (tRNA splicing endonuclease subunit SEN2): located in, IDA PMID:12925762; IMP PMID:12925762; HDA PMID:16407407; EXP PMID:16823961; 2 more
- SEN34 (tRNA splicing endonuclease subunit SEN34): located in, HDA PMID:16407407; EXP PMID:16823961; NAS PMID:9200603; IEA
- SEN54 (tRNA splicing endonuclease subunit SEN54): located in, IDA PMID:12925762; IMP PMID:12925762; HDA PMID:16407407; EXP PMID:16823961; 2 more
- STE24 (zinc metalloprotease): located in, HDA PMID:16407407
- TAZ1 (lysophosphatidylcholine acyltransferase): located in, IDA PMID:16135531; IDA PMID:16880272; IDA PMID:24078306; IEA
- TCD1 (tRNA threonylcarbamoyladenosine dehydratase): located in, HDA PMID:16407407; IEA
- TCD2 (tRNA threonylcarbamoyladenosine dehydratase): located in, HDA PMID:16407407; IEA
- TMA19 (Tma19p): is active in, IDA (existence overlaps response to stress) PMID:16806052
- TMH18 (Tmh18p): located in, HDA PMID:16407407; EXP PMID:16823961; IEA
- TOM20 (TOM complex receptor protein TOM20): located in, HDA PMID:16407407; IDA PMID:16689936; IDA PMID:9774667; TAS; 1 more
- TOM22 (Tom22p): located in, HDA PMID:16407407; IDA PMID:16689936; IDA PMID:9774667; TAS; 1 more
- TOM40 (TOM complex pore protein TOM40): located in, HDA PMID:16407407; IDA PMID:9774667; TAS; IEA
- TOM5 (Tom5p): located in, HDA PMID:16407407; IDA PMID:9217162; IDA PMID:9774667; TAS; 1 more
- TOM6 (Tom6p): located in, IDA PMID:9774667; TAS; IEA
- TOM7 (Tom7p): is active in, IBA | located in, HDA PMID:16407407; IDA PMID:9774667; TAS; IEA
- TOM70 (protein channel TOM70): is active in, IBA | located in, HDA PMID:16407407; IDA PMID:16689936; IDA PMID:9774667; TAS; 1 more
- TOM71 (protein channel TOM71): is active in, IBA | located in, HDA PMID:16407407; IDA PMID:16689936; IDA PMID:8663394; IEA
- TSC10 (3-dehydrosphinganine reductase): located in, HDA PMID:16407407
- UBP16 (putative ubiquitin-specific protease UBP16): located in, IDA PMID:12914939; HDA PMID:16407407
- UBX2 (Ubx2p): located in, HDA PMID:16407407
- UGO1 (mitofusin complex protein UGO1): located in, EXP PMID:11257114; HDA PMID:16407407; IDA PMID:19237599; IEA
- UIP4 (Uip4p): located in, HDA PMID:16407407; IEA
- UTH1 (SUN family protein UTH1): located in, EXP PMID:11958935; IEA
- VPS1 (dynamin-like GTPase VPS1): located in, HDA PMID:16407407
- VPS13 (membrane morphogenesis protein VPS13): is active in, IBA | located in, EXP PMID:26370498; EXP PMID:27280386; EXP PMID:30018089; IDA PMID:34830155; 1 more
- VPS21 (Rab family GTPase VPS21): located in, HDA PMID:16407407
- XDJ1 (Xdj1p): is active in, IBA | located in, IDA PMID:16689936; IEA
- YGR266W (uncharacterized protein): located in, HDA PMID:16407407
- YJU3 (acylglycerol lipase): located in, HDA PMID:16407407; IEA
- YPT31 (Rab family GTPase YPT31): located in, HDA PMID:16407407
- YPT32 (Rab family GTPase YPT32): located in, HDA PMID:16407407
- YPT7 (Rab family GTPase YPT7): located in, HDA PMID:16407407
- YSC83 (Ysc83p): located in, HDA PMID:16407407; IEA
- ZEO1 (Zeo1p): located in, HDA PMID:16407407

Genes annotated directly: located in, IEA (8):
AIF1 CAF4 CDC48 GPX1 GPX2 PFK1 PFK2 PUF3

Complexes and other annotated entities (7):
- ERMES complex: located in, IDA PMID:21945531
- tRNA-intron endonuclease complex: located in, NAS PMID:9200603
- PPG1-FAR complex: is active in, IDA PMID:33317697
- TOM40 mitochondrial outer membrane translocase core complex: located in, IDA PMID:9774667
- MIM mitochondrial import complex: is active in, IDA PMID:28916712
- Endoplasmic Reticulum Membrane Complex: located in, IDA PMID:25313861
- TOM40 mitochondrial outer membrane translocase holocomplex: located in, IDA PMID:9774667

Further genes annotated to more specific terms (10):
EMI2, JSN1, NPL4, MPF1, HXK1, CAB5, NGK1, GLK1, HXK2, VMS1
